regulation of mesenchymal stem cell differentiation
Homo sapiens, Gene Ontology annotations

Any process that modulates the frequency, rate or extent of mesenchymal stem cell differentiation.

Identifier: GO:2000739
Parent terms: is a regulation of stem cell differentiation
Regulates: regulates mesenchymal stem cell differentiation
Child terms with annotated genes: negative regulation of mesenchymal stem cell differentiation (2); positive regulation of mesenchymal stem cell differentiation (5); regulation of amniotic stem cell differentiation (1)
Aspect: biological process
Evidence codes: IEA electronic annotation; IMP mutant phenotype; ISS sequence or structural similarity

Genes annotated directly (4):
- WNT3 (Wnt family member 3): involved in, IMP PMID:20039315
- PDGFRA (platelet derived growth factor receptor alpha): involved in, IMP PMID:21596750
- SLC4A11 (solute carrier family 4 member 11): involved in, ISS; IEA
- FZD1 (frizzled class receptor 1): involved in, IMP PMID:20039315

Further genes annotated to more specific terms (7):
- SOX5 (SRY-box transcription factor 5)
- SOX9 (SRY-box transcription factor 9)
- LTBP3 (latent transforming growth factor beta binding protein 3)
- GSK3B (glycogen synthase kinase 3 beta)
- SOX6 (SRY-box transcription factor 6)
- REST (RE1 silencing transcription factor)
- NR6A1 (nuclear receptor subfamily 6 group A member 1)
